# Arthralgia/ankylosis of temporomandibular joint

Organism: Homo sapiens
Source: Enrichr library PheWeb 2019
Set type: genes mapped to variants associated with a trait
Resource: http://pheweb.sph.umich.edu/

Genes (26):
AC102948.2, ACIN1, ADAM32, ALDH1A2, ANGEL1, ARFGAP3, B3GNT2, CEBPA, CTC-360G5.8, EIF4E, GALR1, IQGAP2, LIPC, MCUR1, NAV2, NR4A2, PTER, PTGER4, PTPRM, RBMS3, RP11-1220K2.2, SAMD3, SARS2, SPOCK3, STK3,
TMEM17
